leukotriene receptor activity
Sus scrofa, Gene Ontology annotations

Combining with a leukotriene to initiate a change in cell activity. Leukotrienes are pharmacologically active substances with a set of three conjugated double bonds; some contain a peptide group based on cysteine.

Identifier: GO:0004974
Parent terms: is a icosanoid receptor activity
Child terms with annotated genes: cysteinyl leukotriene receptor activity (2); leukotriene B4 receptor activity (2)
Aspect: molecular function
Evidence codes: IEA electronic annotation

Genes annotated directly: enables, IEA (4):
- CYSLTR1 (cysteinyl leukotriene receptor 1)
- CYSLTR2 (cysteinyl leukotriene receptor 2)
- LTB4R (leukotriene B4 receptor)
- LTB4R2 (leukotriene B4 receptor 2)
